Organism: Homo sapiens
Source: miEAA, HMDD precursor

microRNAs (15):
hsa-mir-582, hsa-mir-20b, hsa-mir-93, hsa-mir-223, hsa-mir-155, hsa-mir-17, hsa-mir-1178, hsa-mir-183, hsa-mir-196b, hsa-mir-381, hsa-mir-424, hsa-mir-20a, hsa-mir-376c, hsa-mir-337, hsa-mir-146a

microRNA set: Tuberculosis
